Set: rap protein signal transduction
Species: Homo sapiens
Database: Harmonizome dataset GO Biological Process Annotations 2015
Description: A series of molecular signals within the cell that are mediated by a member of the Rap family of proteins switching to a GTP-bound active state. (Gene Ontology, GO_0032486)
Link: http://amigo.geneontology.org/amigo/term/GO:0032486
Set type: biological process

Genes (10):
PLK2 RAP1A RAP1B RAP2A RAP2B RAP2C RAPGEF1 RAPGEF2 RAPGEF3 SGSM3
